Set: osteomyelitis
Species: Homo sapiens
Database: Harmonizome dataset DISEASES Text-mining Gene-Disease Association Evidence Scores
Description: A bone inflammation disease that results_from infection located_in bone and located_in bone marrow. (Experimental Factor Ontology, EFO_0003102)
Set type: disease
Association: gene-disease associations from automated text-mining of biomedical literature
Measurement: association by text-mining

Genes (175):
CRP, LPIN2, PSTPIP2, IFNGR1, SMUG1, BCO1, SUMF2, IL1RN, OR2M3, IBSP, URB2, ALPG, ALPP, ALPL, PSTPIP1, FAM120A, FBXO21, RELCH, IL12RB1, SCAND3, SETD1A, MARS2, BMP2, NAA11, CEACAM8,
ATP6V0A2, DEFB103B, CD4, TIPIN, NLRP3, NTRK1, CTSK, RBPJL, TNF, NT5M, SPTLC1, TSPO, TMEM53, SH3BP5, PRR4, GPR84, CD79A, ZC3H12D, LPIN3, SH3BP2, STRN, LYZ, CAT, ARRDC3, IL6,
CLCN7, CALCA, POLK, GPC4, LPIN1, IL1B, MT4, NFU1, TNFRSF1B, ARMC10, AACS, ALB, HSF4, BGLAP, IL1A, SELENOO, MEFV, ACP3, FN1, SELENOM, SNX9, ACTG2, LTF, BLOC1S4, CCT4,
PUS1, OAF, CD93, FUCA2, SETD2, NOTCH1, DEFB103A, CARD17P, SERPINH1, NDUFA9, PER1, RDH11, HP, ACP5, SIK1, HPR, BATF, BRD3, FUT4, CXCL8, KNL1, IFNE, PSMB8, ADGRL4, SEBOX,
FOXH1, BMP7, HBB, WDHD1, SLC35E2B, PPT1, BCS1L, SPP1, CXXC5, WAPL, FUCA1, PNMT, BIN3, BRD2, SULT2B1, NDUFS3, HCN4, CLEC2B, INS, CYTIP, ADSL, F12, TNFSF11, GBA1, ADO,
SOCS5, OSTM1, STAT1, P2RX1, PIK3C2A, DPEP1, KAT8, DCSTAMP, SPTA1, CA10, BTK, TRAF6, ADORA2B, NLRC4, AOC3, RGMB, CHIT1, PIGN, BCAM, STK4, DECR1, DFFB, WDFY2, NCF4, ATL1,
HCAR2, MASP1, NOD2, THEM5, GALNT3, TF, TLR2, SCG2, PGRMC1, CYS1, COL2A1, IKBKG, SIX2, F2, SCAI, NKX6-2, HSPD1, PDGFB, CYBB, TCIRG1, RNF112, ACOT13, LXN, CTSH, ITGAM
